microRNA set: negative regulation of neuron projection development (GO:0010977)
Species: Homo sapiens
Database: miEAA, GO Annotations indirect mature

microRNAs (698):
hsa-let-7a-5p, hsa-let-7b-5p, hsa-let-7c-5p, hsa-let-7d-5p, hsa-let-7e-5p, hsa-let-7f-5p, hsa-let-7g-5p, hsa-let-7i-5p, hsa-miR-1-3p, hsa-miR-100-5p, hsa-miR-101-3p, hsa-miR-103a-3p, hsa-miR-105-5p, hsa-miR-106a-3p, hsa-miR-106a-5p, hsa-miR-106b-3p, hsa-miR-106b-5p, hsa-miR-107, hsa-miR-10a-5p, hsa-miR-10b-5p, hsa-miR-1180-5p, hsa-miR-1182, hsa-miR-1184, hsa-miR-1203, hsa-miR-1205,
hsa-miR-1207-5p, hsa-miR-1225-3p, hsa-miR-1227-3p, hsa-miR-1229-5p, hsa-miR-1233-5p, hsa-miR-1237-3p, hsa-miR-124-3p, hsa-miR-1248, hsa-miR-1250-3p, hsa-miR-1252-5p, hsa-miR-1253, hsa-miR-1255a, hsa-miR-1255b-2-3p, hsa-miR-1255b-5p, hsa-miR-1257, hsa-miR-1262, hsa-miR-1264, hsa-miR-127-3p, hsa-miR-1270, hsa-miR-1271-5p, hsa-miR-1273h-5p, hsa-miR-1275, hsa-miR-1277-5p, hsa-miR-128-1-5p, hsa-miR-128-2-5p,
hsa-miR-128-3p, hsa-miR-1287-3p, hsa-miR-1287-5p, hsa-miR-1293, hsa-miR-130a-3p, hsa-miR-130a-5p, hsa-miR-130b-3p, hsa-miR-132-3p, hsa-miR-1321, hsa-miR-1343-3p, hsa-miR-141-3p, hsa-miR-142-3p, hsa-miR-142-5p, hsa-miR-143-5p, hsa-miR-144-3p, hsa-miR-145-5p, hsa-miR-1468-3p, hsa-miR-1470, hsa-miR-149-3p, hsa-miR-149-5p, hsa-miR-151a-3p, hsa-miR-151a-5p, hsa-miR-151b, hsa-miR-152-3p, hsa-miR-153-3p,
hsa-miR-153-5p, hsa-miR-155-3p, hsa-miR-155-5p, hsa-miR-15a-5p, hsa-miR-15b-5p, hsa-miR-16-5p, hsa-miR-17-3p, hsa-miR-17-5p, hsa-miR-181a-5p, hsa-miR-181b-5p, hsa-miR-181c-5p, hsa-miR-182-5p, hsa-miR-1827, hsa-miR-183-5p, hsa-miR-185-5p, hsa-miR-186-5p, hsa-miR-187-3p, hsa-miR-187-5p, hsa-miR-18a-3p, hsa-miR-18a-5p, hsa-miR-18b-5p, hsa-miR-1908-5p, hsa-miR-1909-3p, hsa-miR-190a-3p, hsa-miR-190b-5p,
hsa-miR-1910-3p, hsa-miR-1911-3p, hsa-miR-192-5p, hsa-miR-193a-3p, hsa-miR-193b-3p, hsa-miR-193b-5p, hsa-miR-195-5p, hsa-miR-196a-5p, hsa-miR-196b-5p, hsa-miR-197-3p, hsa-miR-197-5p, hsa-miR-199a-3p, hsa-miR-199a-5p, hsa-miR-19a-3p, hsa-miR-19b-3p, hsa-miR-200a-3p, hsa-miR-200a-5p, hsa-miR-200c-3p, hsa-miR-200c-5p, hsa-miR-202-3p, hsa-miR-204-5p, hsa-miR-205-5p, hsa-miR-208a-5p, hsa-miR-208b-5p, hsa-miR-20a-3p,
hsa-miR-20a-5p, hsa-miR-20b-5p, hsa-miR-21-3p, hsa-miR-21-5p, hsa-miR-211-3p, hsa-miR-211-5p, hsa-miR-2115-5p, hsa-miR-212-5p, hsa-miR-214-3p, hsa-miR-215-5p, hsa-miR-216a-5p, hsa-miR-216b-3p, hsa-miR-217-5p, hsa-miR-218-5p, hsa-miR-219a-2-3p, hsa-miR-22-3p, hsa-miR-22-5p, hsa-miR-221-3p, hsa-miR-222-3p, hsa-miR-223-3p, hsa-miR-223-5p, hsa-miR-224-5p, hsa-miR-23a-3p, hsa-miR-23b-3p, hsa-miR-24-3p,
hsa-miR-2467-3p, hsa-miR-25-3p, hsa-miR-2682-5p, hsa-miR-26a-1-3p, hsa-miR-26a-2-3p, hsa-miR-26a-5p, hsa-miR-26b-5p, hsa-miR-296-3p, hsa-miR-298, hsa-miR-29a-3p, hsa-miR-29a-5p, hsa-miR-29b-3p, hsa-miR-29c-3p, hsa-miR-301a-3p, hsa-miR-301a-5p, hsa-miR-301b-3p, hsa-miR-302a-3p, hsa-miR-302c-5p, hsa-miR-30a-5p, hsa-miR-30b-3p, hsa-miR-30b-5p, hsa-miR-30c-5p, hsa-miR-30d-5p, hsa-miR-30e-5p, hsa-miR-3124-3p,
hsa-miR-3125, hsa-miR-3129-3p, hsa-miR-3132, hsa-miR-3140-3p, hsa-miR-3143, hsa-miR-3144-3p, hsa-miR-3145-5p, hsa-miR-3146, hsa-miR-3148, hsa-miR-3150b-3p, hsa-miR-3152-3p, hsa-miR-3152-5p, hsa-miR-3154, hsa-miR-3158-5p, hsa-miR-3161, hsa-miR-3163, hsa-miR-3170, hsa-miR-3173-3p, hsa-miR-3179, hsa-miR-3180-5p, hsa-miR-3183, hsa-miR-3186-5p, hsa-miR-3189-3p, hsa-miR-3190-5p, hsa-miR-3192-3p,
hsa-miR-3192-5p, hsa-miR-32-5p, hsa-miR-3201, hsa-miR-3202, hsa-miR-320a-3p, hsa-miR-320e, hsa-miR-323a-3p, hsa-miR-324-5p, hsa-miR-328-3p, hsa-miR-328-5p, hsa-miR-329-5p, hsa-miR-330-5p, hsa-miR-331-3p, hsa-miR-335-5p, hsa-miR-338-5p, hsa-miR-339-5p, hsa-miR-33a-5p, hsa-miR-33b-5p, hsa-miR-340-5p, hsa-miR-34a-3p, hsa-miR-34b-5p, hsa-miR-3606-3p, hsa-miR-3609, hsa-miR-361-5p, hsa-miR-3612,
hsa-miR-3622b-5p, hsa-miR-363-3p, hsa-miR-363-5p, hsa-miR-3652, hsa-miR-3658, hsa-miR-365a-3p, hsa-miR-365b-3p, hsa-miR-3662, hsa-miR-3666, hsa-miR-3667-3p, hsa-miR-3668, hsa-miR-367-3p, hsa-miR-3671, hsa-miR-3675-3p, hsa-miR-3677-5p, hsa-miR-3678-3p, hsa-miR-3685, hsa-miR-3689a-3p, hsa-miR-3689a-5p, hsa-miR-3689b-3p, hsa-miR-3689b-5p, hsa-miR-3689c, hsa-miR-3689e, hsa-miR-3689f, hsa-miR-369-3p,
hsa-miR-3690, hsa-miR-370-5p, hsa-miR-3714, hsa-miR-374a-5p, hsa-miR-374b-3p, hsa-miR-374b-5p, hsa-miR-375-3p, hsa-miR-376a-5p, hsa-miR-377-3p, hsa-miR-377-5p, hsa-miR-381-3p, hsa-miR-382-3p, hsa-miR-382-5p, hsa-miR-383-3p, hsa-miR-3910, hsa-miR-3915, hsa-miR-3916, hsa-miR-3920, hsa-miR-3926, hsa-miR-3928-3p, hsa-miR-3929, hsa-miR-3937, hsa-miR-3938, hsa-miR-3941, hsa-miR-3974,
hsa-miR-423-3p, hsa-miR-423-5p, hsa-miR-424-5p, hsa-miR-425-5p, hsa-miR-4252, hsa-miR-4254, hsa-miR-4257, hsa-miR-4260, hsa-miR-4264, hsa-miR-4271, hsa-miR-4272, hsa-miR-4274, hsa-miR-4275, hsa-miR-4277, hsa-miR-4280, hsa-miR-4286, hsa-miR-4287, hsa-miR-429, hsa-miR-4295, hsa-miR-4297, hsa-miR-4306, hsa-miR-4311, hsa-miR-4328, hsa-miR-4423-3p, hsa-miR-4430,
hsa-miR-4434, hsa-miR-4435, hsa-miR-4436b-5p, hsa-miR-4446-5p, hsa-miR-4455, hsa-miR-4458, hsa-miR-4463, hsa-miR-4464, hsa-miR-4469, hsa-miR-4476, hsa-miR-4478, hsa-miR-4483, hsa-miR-4492, hsa-miR-4498, hsa-miR-4499, hsa-miR-449c-5p, hsa-miR-4500, hsa-miR-4505, hsa-miR-450a-2-3p, hsa-miR-4510, hsa-miR-4511, hsa-miR-4514, hsa-miR-4516, hsa-miR-4517, hsa-miR-4519,
hsa-miR-4524a-3p, hsa-miR-4524a-5p, hsa-miR-4524b-3p, hsa-miR-4524b-5p, hsa-miR-4531, hsa-miR-4533, hsa-miR-4536-3p, hsa-miR-454-3p, hsa-miR-455-3p, hsa-miR-455-5p, hsa-miR-4638-3p, hsa-miR-4640-5p, hsa-miR-4642, hsa-miR-4643, hsa-miR-4644, hsa-miR-4645-3p, hsa-miR-4645-5p, hsa-miR-4651, hsa-miR-4653-3p, hsa-miR-4659a-3p, hsa-miR-4659b-3p, hsa-miR-4665-5p, hsa-miR-4666b, hsa-miR-4667-3p, hsa-miR-4668-5p,
hsa-miR-4671-3p, hsa-miR-4673, hsa-miR-4685-3p, hsa-miR-4688, hsa-miR-4690-5p, hsa-miR-4692, hsa-miR-4694-5p, hsa-miR-4696, hsa-miR-4698, hsa-miR-4701-3p, hsa-miR-4710, hsa-miR-4716-3p, hsa-miR-4719, hsa-miR-4722-5p, hsa-miR-4723-3p, hsa-miR-4723-5p, hsa-miR-4724-3p, hsa-miR-4725-3p, hsa-miR-4726-5p, hsa-miR-4728-5p, hsa-miR-4732-5p, hsa-miR-4733-3p, hsa-miR-4735-3p, hsa-miR-4735-5p, hsa-miR-4738-5p,
hsa-miR-4739, hsa-miR-4743-5p, hsa-miR-4747-5p, hsa-miR-4748, hsa-miR-4755-5p, hsa-miR-4756-5p, hsa-miR-4762-3p, hsa-miR-4763-3p, hsa-miR-4767, hsa-miR-4768-5p, hsa-miR-4779, hsa-miR-4781-5p, hsa-miR-4784, hsa-miR-4786-5p, hsa-miR-4787-5p, hsa-miR-4791, hsa-miR-4793-5p, hsa-miR-4795-3p, hsa-miR-4796-3p, hsa-miR-4797-3p, hsa-miR-4797-5p, hsa-miR-4802-3p, hsa-miR-4803, hsa-miR-483-3p, hsa-miR-484,
hsa-miR-486-3p, hsa-miR-486-5p, hsa-miR-487a-3p, hsa-miR-490-3p, hsa-miR-490-5p, hsa-miR-491-5p, hsa-miR-492, hsa-miR-494-3p, hsa-miR-494-5p, hsa-miR-497-5p, hsa-miR-498-5p, hsa-miR-5001-5p, hsa-miR-5002-5p, hsa-miR-5006-3p, hsa-miR-5008-3p, hsa-miR-500a-3p, hsa-miR-5010-3p, hsa-miR-5011-3p, hsa-miR-5011-5p, hsa-miR-503-5p, hsa-miR-505-3p, hsa-miR-506-3p, hsa-miR-507, hsa-miR-508-5p, hsa-miR-5088-3p,
hsa-miR-5089-3p, hsa-miR-509-3p, hsa-miR-5092, hsa-miR-510-5p, hsa-miR-512-5p, hsa-miR-513a-3p, hsa-miR-513b-5p, hsa-miR-513c-3p, hsa-miR-514a-3p, hsa-miR-514b-3p, hsa-miR-5187-5p, hsa-miR-518c-3p, hsa-miR-5192, hsa-miR-5195-3p, hsa-miR-5196-5p, hsa-miR-5197-5p, hsa-miR-519a-3p, hsa-miR-519b-3p, hsa-miR-519c-3p, hsa-miR-519d-3p, hsa-miR-520d-5p, hsa-miR-524-5p, hsa-miR-526b-3p, hsa-miR-539-3p, hsa-miR-541-3p,
hsa-miR-542-3p, hsa-miR-543, hsa-miR-544a, hsa-miR-545-5p, hsa-miR-548ac, hsa-miR-548ah-5p, hsa-miR-548aj-5p, hsa-miR-548ao-5p, hsa-miR-548as-3p, hsa-miR-548av-3p, hsa-miR-548aw, hsa-miR-548ax, hsa-miR-548az-5p, hsa-miR-548bb-3p, hsa-miR-548d-3p, hsa-miR-548f-5p, hsa-miR-548g-5p, hsa-miR-548h-3p, hsa-miR-548l, hsa-miR-548n, hsa-miR-548s, hsa-miR-548t-5p, hsa-miR-548v, hsa-miR-548x-5p, hsa-miR-548z,
hsa-miR-551a, hsa-miR-551b-3p, hsa-miR-552-5p, hsa-miR-557, hsa-miR-5572, hsa-miR-5581-5p, hsa-miR-5583-3p, hsa-miR-5583-5p, hsa-miR-5584-3p, hsa-miR-5584-5p, hsa-miR-5586-3p, hsa-miR-5586-5p, hsa-miR-5587-3p, hsa-miR-5590-5p, hsa-miR-5680, hsa-miR-5681a, hsa-miR-5689, hsa-miR-5690, hsa-miR-5692b, hsa-miR-5692c, hsa-miR-5694, hsa-miR-5698, hsa-miR-570-3p, hsa-miR-5703, hsa-miR-574-5p,
hsa-miR-5787, hsa-miR-580-5p, hsa-miR-582-5p, hsa-miR-592, hsa-miR-597-5p, hsa-miR-603, hsa-miR-605-3p, hsa-miR-605-5p, hsa-miR-607, hsa-miR-6072, hsa-miR-6074, hsa-miR-608, hsa-miR-6086, hsa-miR-6124, hsa-miR-6127, hsa-miR-6129, hsa-miR-6130, hsa-miR-6133, hsa-miR-615-3p, hsa-miR-619-3p, hsa-miR-620, hsa-miR-623, hsa-miR-625-5p, hsa-miR-627-5p, hsa-miR-633,
hsa-miR-638, hsa-miR-642a-5p, hsa-miR-646, hsa-miR-649, hsa-miR-6499-3p, hsa-miR-650, hsa-miR-6500-3p, hsa-miR-6507-3p, hsa-miR-651-3p, hsa-miR-6510-5p, hsa-miR-6511a-5p, hsa-miR-6512-5p, hsa-miR-6516-5p, hsa-miR-652-5p, hsa-miR-654-3p, hsa-miR-654-5p, hsa-miR-660-3p, hsa-miR-663a, hsa-miR-670-5p, hsa-miR-6721-5p, hsa-miR-6722-3p, hsa-miR-6728-5p, hsa-miR-6734-3p, hsa-miR-6736-5p, hsa-miR-6737-3p,
hsa-miR-6737-5p, hsa-miR-6738-3p, hsa-miR-6741-3p, hsa-miR-6741-5p, hsa-miR-6742-3p, hsa-miR-6743-5p, hsa-miR-6744-5p, hsa-miR-6745, hsa-miR-6750-5p, hsa-miR-6751-5p, hsa-miR-6752-5p, hsa-miR-6756-5p, hsa-miR-6757-3p, hsa-miR-6758-5p, hsa-miR-676-5p, hsa-miR-6766-5p, hsa-miR-6767-3p, hsa-miR-6769a-3p, hsa-miR-6769a-5p, hsa-miR-6769b-3p, hsa-miR-6769b-5p, hsa-miR-6770-5p, hsa-miR-6778-5p, hsa-miR-6779-5p, hsa-miR-6780a-5p,
hsa-miR-6780b-5p, hsa-miR-6781-5p, hsa-miR-6783-3p, hsa-miR-6783-5p, hsa-miR-6785-5p, hsa-miR-6786-5p, hsa-miR-6787-5p, hsa-miR-6792-5p, hsa-miR-6794-5p, hsa-miR-6795-5p, hsa-miR-6797-5p, hsa-miR-6798-5p, hsa-miR-6799-5p, hsa-miR-6801-3p, hsa-miR-6803-5p, hsa-miR-6804-3p, hsa-miR-6807-5p, hsa-miR-6808-5p, hsa-miR-6809-3p, hsa-miR-6810-3p, hsa-miR-6812-5p, hsa-miR-6817-3p, hsa-miR-6818-5p, hsa-miR-6819-5p, hsa-miR-6820-5p,
hsa-miR-6822-5p, hsa-miR-6823-5p, hsa-miR-6824-5p, hsa-miR-6825-5p, hsa-miR-6826-3p, hsa-miR-6826-5p, hsa-miR-6830-3p, hsa-miR-6831-5p, hsa-miR-6832-3p, hsa-miR-6832-5p, hsa-miR-6833-3p, hsa-miR-6835-5p, hsa-miR-6836-3p, hsa-miR-6838-5p, hsa-miR-6842-3p, hsa-miR-6842-5p, hsa-miR-6845-3p, hsa-miR-6847-5p, hsa-miR-6849-3p, hsa-miR-6852-5p, hsa-miR-6855-5p, hsa-miR-6856-5p, hsa-miR-6859-5p, hsa-miR-6865-3p, hsa-miR-6866-5p,
hsa-miR-6867-3p, hsa-miR-6867-5p, hsa-miR-6868-3p, hsa-miR-6870-3p, hsa-miR-6870-5p, hsa-miR-6873-3p, hsa-miR-6873-5p, hsa-miR-6875-3p, hsa-miR-6876-5p, hsa-miR-6877-5p, hsa-miR-6879-5p, hsa-miR-6883-5p, hsa-miR-6885-3p, hsa-miR-6885-5p, hsa-miR-6887-5p, hsa-miR-6889-3p, hsa-miR-6891-3p, hsa-miR-6891-5p, hsa-miR-6893-5p, hsa-miR-6895-5p, hsa-miR-7-5p, hsa-miR-7106-5p, hsa-miR-7109-5p, hsa-miR-7110-3p, hsa-miR-7110-5p,
hsa-miR-7111-3p, hsa-miR-7111-5p, hsa-miR-7113-3p, hsa-miR-7114-3p, hsa-miR-7157-3p, hsa-miR-7160-5p, hsa-miR-718, hsa-miR-744-3p, hsa-miR-744-5p, hsa-miR-7515, hsa-miR-760, hsa-miR-762, hsa-miR-765, hsa-miR-766-5p, hsa-miR-769-5p, hsa-miR-7844-5p, hsa-miR-7845-5p, hsa-miR-7852-3p, hsa-miR-7853-5p, hsa-miR-7856-5p, hsa-miR-7977, hsa-miR-7978, hsa-miR-802, hsa-miR-8064, hsa-miR-8066,
hsa-miR-8071, hsa-miR-8077, hsa-miR-8485, hsa-miR-873-5p, hsa-miR-875-3p, hsa-miR-877-3p, hsa-miR-877-5p, hsa-miR-885-3p, hsa-miR-889-3p, hsa-miR-889-5p, hsa-miR-924, hsa-miR-92a-1-5p, hsa-miR-92a-3p, hsa-miR-92b-3p, hsa-miR-93-3p, hsa-miR-93-5p, hsa-miR-939-3p, hsa-miR-940, hsa-miR-942-3p, hsa-miR-9500, hsa-miR-96-5p, hsa-miR-98-5p, hsa-miR-99b-3p
